# Activation of the TFAP2 (AP-2) family of transcription factors

Organism: Rattus norvegicus
Source: Reactome, Enrichment Map gene sets
Note: members projected from human orthologs

Genes (12):
Cited1 Cited2 Cited4 Crebbp Ep300 Tfap2a Tfap2b Tfap2c Tfap2d Tfap2e Wwox Yeats4

Identifier: R-RNO-8866907.1
